Organism: Homo sapiens
Source: Enrichr library BioPlex 2017
Set type: proteins that physically interact with the named protein or belong to its complex
Resource: http://bioplex.hms.harvard.edu/

Genes (10):
- PER1 (period circadian regulator 1)
- CSNK1E (casein kinase 1 epsilon)
- CUL1 (cullin 1)
- CRY2 (cryptochrome circadian regulator 2)
- CSNK1D (casein kinase 1 delta)
- RGS20 (regulator of G protein signaling 20)
- FBXL3 (F-box and leucine rich repeat protein 3)
- TEKT4 (tektin 4)
- AP2M1 (adaptor related protein complex 2 subunit mu 1)
- QPRT (quinolinate phosphoribosyltransferase)

Set: CRY1
